Gene set: PTCD3
Species: Homo sapiens
Database: Harmonizome dataset Pathway Commons Protein-Protein Interactions
Description: pentatricopeptide repeat domain 3.  (NCBI Entrez Gene Database, 55037)
Link: http://www.ncbi.nlm.nih.gov/gene/55037
Set type: interacting protein
Association: protein-protein associations from low-throughput or high-throughput protein-protein interaction data
Measurement: association by data aggregation

Genes (1100):
AARS2, AASS, ABCB7, ABCC5, ABCE1, ACAD11, ACAD9, ACADVL, ACIN1, ACLY, ACOT9, ACSL5, ACSM2B, ACTA1, ACTB, ACTG1, ACTN1, ACTN3, ACTR1B, ACTR3, AFG3L2, AGBL1, AGK, AGO1, AGO2,
AHNAK, AIFM1, AIMP1, AIMP2, AKAP1, AKAP8, AKAP9, ALDH18A1, ALDH1B1, ALDH1L2, ALDH2, ALDH8A1, ALYREF, ANAPC5, ANKFY1, ANXA2, AP1G2, AP1M2, AP2A1, AP2M1, AP3B1, APC2, API5, APLF, APOB,
ARG1, ARPC2, ASB2, ASPH, ATAD3A, ATAD3B, ATAD3C, ATF4, ATG2A, ATP2A2, ATP5F1A, ATP5F1B, ATP5F1C, ATP5F1D, ATP5MG, ATP5PB, ATP5PD, ATP5PO, AUH, B2M, BAIAP2L1, BAZ1A, BCAS2, BCLAF1, BICD1,
BMI1, BMS1, BRD8, BUD23, BUD31, BYSL, C19orf53, C1QBP, CALML5, CAMK2G, CAND1, CANX, CAPRIN1, CAVIN1, CAVIN3, CCAR1, CCDC106, CCDC180, CCDC86, CCDC88C, CCT2, CCT3, CCT4, CCT5, CCT6A,
CCT7, CCT8, CD55, CDC16, CDC37, CDC42, CDC5L, CDK2, CDK2AP1, CELF1, CEP250, CGN, CHCHD1, CHCHD2, CHCHD2P9, CHERP, CHLSN, CHM, CHTF18, CIRBP, CKAP4, CKAP5, CLASP2, CLCF1, CLPX,
CMSS1, CNN1, CNP, CNTRL, COIL, COL17A1, COLGALT1, COPA, COPB2, COPE, COPG2, COQ8A, COX4I1, COX6C, CPSF1, CPSF2, CPSF6, CPSF7, CPT1A, CPT2, CRYBG1, CSDE1, CSE1L, CSTF1, CSTF2,
CSTF3, CTCF, CTNNB1, CTNND1, CTTN, CUL3, CWC15, CWC27, CYFIP1, CYFIP2, DAP3, DARS1, DARS2, DAZAP1, DBN1, DBR1, DBT, DDB1, DDOST, DDRGK1, DDX1, DDX17, DDX18, DDX21, DDX23,
DDX27, DDX28, DDX39A, DDX3X, DDX41, DDX46, DDX47, DDX5, DDX50, DDX54, DDX56, DDX6, DHCR24, DHCR7, DHX15, DHX16, DHX30, DHX36, DHX9, DIAPH1, DIS3, DKC1, DLD, DLGAP4, DNAJA1,
DNAJA3, DNAJB11, DNAJC13, DNAJC9, DNM2, DNTTIP1, DOK6, DPM3, DPY30, DRG1, ECH1, ECI1, EDC4, EEF1A1, EEF1A2, EEF1B2, EEF1D, EEF1E1, EEF1G, EEF2, EFTUD2, EGFR, EHHADH, EIF2A, EIF2S1,
EIF2S3, EIF3A, EIF3B, EIF3C, EIF3D, EIF3E, EIF3F, EIF3G, EIF3H, EIF3I, EIF3K, EIF3L, EIF3M, EIF4A1, EIF4A3, EIF4B, EIF4G1, EIF4H, ELAVL1, EMG1, EPB41L1, EPB41L5, EPRS1, EPS15L1, ERAL1,
ERBB3, ERH, ERLIN2, ESF1, ESR1, ESR2, ESYT1, ESYT2, ETFA, EWSR1, EXOSC10, EXOSC4, EXOSC5, EXOSC6, FAM120A, FAM3C, FAR1, FARS2, FARSA, FASTKD1, FASTKD2, FBL, FBXL13, FGFBP1, FIP1L1,
FLAD1, FLG, FLNB, FLNC, FMR1, FTSJ3, FUBP1, FUBP3, FUS, FXR1, FXR2, G3BP1, G3BP2, GADD45GIP1, GCC2, GEMIN4, GEMIN5, GFAP, GIGYF1, GLDC, GLUD1, GNB3, GNL2, GNL3, GOLGA3,
GOLGA4, GPATCH4, GRB2, GRB7, GRPEL1, GRSF1, GRWD1, GSN, GSPT1, GTF2I, GTF3C1, GTF3C2, GTF3C3, GTF3C4, GTF3C5, GTPBP10, GTPBP4, GVINP1, H1-1, H1-10, H1-2, H1-3, H1-4, H1-5, H2AC19,
H2AX, H2BC12L, H2BC3, H4C6, HACD3, HADHA, HADHB, HARS2, HCFC1, HCFC2, HDHD5, HDLBP, HEATR4, HELLS, HEXIM1, HGS, HK1, HLA-A, HLA-B, HNRNPA0, HNRNPA1, HNRNPA2B1, HNRNPA3, HNRNPAB, HNRNPC,
HNRNPCL1, HNRNPD, HNRNPDL, HNRNPF, HNRNPH1, HNRNPH2, HNRNPH3, HNRNPK, HNRNPL, HNRNPM, HNRNPR, HNRNPU, HNRNPUL2, HP1BP3, HPSE, HR, HRNR, HSD17B10, HSD17B4, HSP90AA1, HSP90AB1, HSPA1B, HSPA5, HSPA6, HSPA8,
HSPA9, HSPB1, HSPD1, HTATSF1, IARS1, IFI16, IFITM2, IGF2BP1, IGF2BP2, IGF2BP3, IGHA1, IGKC, IL25, ILF2, ILF3, IMMT, IMP3, IMPDH2, IPO5, IQGAP1, IQGAP3, ISCA1, KANK2, KARS1, KATNAL2,
KCTD12, KHDRBS1, KHSRP, KIF2A, KPNA2, KPNB1, KRI1, KRR1, KRT8, LACTB, LAD1, LAMA5, LAMB1, LARP1, LARP4, LARP7, LARS1, LAS1L, LBR, LDHA, LDHAL6A, LDHB, LETM1, LGSN, LIG3,
LIMA1, LIN28B, LNX2, LONP1, LRPPRC, LRRC1, LRRC47, LRRC59, LRRK2, LSM2, LSM3, LSM6, LSM7, LUC7L2, LYAR, LYZ, MAGED2, MAGT1, MALSU1, MAP4, MARK2, MARS1, MASP1, MATR3, MBL2,
MCAT, MCCC2, MCM3, MCM4, MCM5, MCU, ME2, MED1, MED12, MED13, MED14, MED16, MED17, MED23, MED24, MED27, MED30, MED4, METTL17, MGME1, MICU1, MICU2, MIDEAS, MKI67, MLLT1,
MMAB, MMS19, MMUT, MOGS, MOV10, MPHOSPH10, MPV17, MRM1, MRM3, MRPL1, MRPL10, MRPL11, MRPL12, MRPL13, MRPL14, MRPL15, MRPL16, MRPL17, MRPL18, MRPL19, MRPL2, MRPL20, MRPL21, MRPL22, MRPL23,
MRPL24, MRPL27, MRPL28, MRPL3, MRPL32, MRPL37, MRPL38, MRPL39, MRPL4, MRPL40, MRPL41, MRPL43, MRPL44, MRPL45, MRPL46, MRPL47, MRPL48, MRPL49, MRPL50, MRPL51, MRPL53, MRPL54, MRPL55, MRPL58, MRPL9,
MRPS10, MRPS11, MRPS12, MRPS14, MRPS15, MRPS16, MRPS17, MRPS18A, MRPS18B, MRPS18C, MRPS2, MRPS21, MRPS22, MRPS23, MRPS24, MRPS25, MRPS26, MRPS27, MRPS28, MRPS30, MRPS31, MRPS34, MRPS35, MRPS5, MRPS6,
MRPS7, MRPS9, MRRF, MSH2, MSH5, MTA2, MTDH, MTFMT, MTG1, MTHFD1, MTHFD2, MTIF2, MTPAP, MTRES1, MTREX, MYBBP1A, MYH13, MYH14, MYH4, MYH7, MYH7B, MYL1, MYL6, MYLK2, MYO1B,
MYO1C, MYO1D, MYO3B, NAA38, NAP1L1, NARS1, NAT1, NAT10, NBPF8, NCAPD3, NCBP1, NCLN, NCOA3, NCOR1, NDUFA13, NDUFA9, NDUFAF3, NDUFB4, NDUFS1, NDUFS2, NDUFS3, NDUFS8, NDUFV1, NEBL, NEFH,
NELFB, NELFE, NGRN, NIPSNAP1, NKRF, NME4, NOA1, NOC2L, NOC3L, NOC4L, NOLC1, NOM1, NOMO2, NONO, NOP14, NOP16, NOP2, NOP53, NOP56, NOP58, NOP9, NPM1, NRF1, NRIP1, NSUN2,
NSUN4, NTPCR, NUCLEOLIN, NUDT21, NUP107, NUP133, NUP160, NUP205, NUSAP1, OAT, OXA1L, PABPC1, PABPC1L, PABPC3, PABPC5, PABPN1, PARP1, PARS2, PBRM1, PCBP1, PCBP2, PCCB, PCNA, PDK3, PELP1,
PES1, PFKP, PGAM5, PGM3, PHB1, PHB2, PHF5A, PHLDA1, PICALM, PIK3CA, PIK3CB, PIK3R1, PIK3R2, PIK3R3, PIK3R4, PIP, PKM, PKP3, PLA2G7, PLCD3, PLEC, PLK1, PLOD3, PLP2, PLRG1,
PMPCA, PMPCB, PNO1, PNPLA6, PNPT1, POLD1, POLD3, POLDIP2, POLDIP3, POLR1A, POLR1C, POLR1E, POLR1G, POLR2A, POLR2B, POLR2C, POLR2D, POLR2E, POLR2H, POLR2I, POLR3C, POLRMT, POM121, POP1, PPIG,
PPIL4, PPP1CA, PPP1R10, PPRC1, PRDX3, PRDX4, PRDX5, PREPL, PRKDC, PRKN, PRKRA, PRMT1, PRMT5, PRORP, PROSER2, PRPF19, PRPF3, PRPF31, PRPF4, PRPF6, PRPF8, PRPH, PRRC2C, PSMC6, PSMD1,
PSMD12, PSMD2, PSMD5, PSMD6, PSPC1, PTBP1, PTBP3, PTCD1, PTGS2, PTPN23, PTRH2, PUF60, PUM3, PURA, PURB, PUS1, PUSL1, PWP1, PYCR1, PYCR2, PYCR3, PYGB, QARS, RACK1, RAE1,
RALY, RALYL, RANBP2, RARS1, RARS2, RBBP4, RBFA, RBM10, RBM14, RBM15, RBM17, RBM19, RBM25, RBM26, RBM27, RBM28, RBM3, RBM39, RBM42, RBM43, RBM47, RBMX, RBMXL2, RCC1L, RECQL,
RFC1, RFC2, RFC4, RFXANK, RIBC2, RIMS2, RMDN3, RNF149, RNF2, RO60, RPF2, RPL10, RPL10A, RPL11, RPL12, RPL13, RPL13A, RPL13AP3, RPL14, RPL15, RPL17, RPL18, RPL18A, RPL19, RPL21,
RPL22, RPL23, RPL23A, RPL24, RPL26, RPL26L1, RPL27, RPL27A, RPL28, RPL29, RPL3, RPL31, RPL32, RPL35, RPL35A, RPL36, RPL36A, RPL36AL, RPL38, RPL3L, RPL4, RPL5, RPL6, RPL7, RPL7A,
RPL8, RPLP0, RPLP0P6, RPLP1, RPLP2, RPN1, RPP38, RPS10, RPS11, RPS12, RPS13, RPS14, RPS15, RPS15A, RPS16, RPS17, RPS18, RPS19, RPS2, RPS20, RPS23, RPS24, RPS25, RPS26, RPS27,
RPS27L, RPS28, RPS29, RPS3, RPS3A, RPS4X, RPS4Y1, RPS5, RPS6, RPS7, RPS8, RPS9, RPSA, RPUSD3, RPUSD4, RRBP1, RRP1, RRP12, RRP1B, RRS1, RSL1D1, RTCA, RTCB, RTRAF, RUVBL2,
S100A10, SAFB2, SAMHD1, SARS2, SART1, SART3, SCN1A, SDAD1, SDHA, SEC31B, SEMG2, SENP3, SEPSECS, SEPTIN2, SEPTIN7, SEPTIN9, SERBP1, SERPINH1, SF1, SF3A1, SF3A2, SF3A3, SF3B1, SF3B2, SF3B3,
SF3B4, SF3B5, SFPQ, SFXN1, SGPL1, SHC1, SHMT2, SHROOM3, SIN3A, SIPA1L2, SIRT7, SLC1A3, SLC25A1, SLC25A10, SLC25A11, SLC25A12, SLC25A13, SLC25A18, SLC25A22, SLC25A3, SLC25A4, SLC25A5, SLC25A6, SLC27A2, SLC3A2,
SLC4A5, SLC7A6, SLFN5, SLIRP, SLTM, SMAP1, SMARCA5, SMARCC1, SMARCC2, SMC1A, SMN2, SMTN, SND1, SNRNP200, SNRNP70, SNRPA1, SNRPB, SNRPB2, SNRPC, SNRPD1, SNRPD2, SNRPD3, SNRPE, SNU13, SOX15,
SPATS2L, SPOUT1, SPRR1B, SPTBN2, SPTLC1, SREK1, SRP14, SRP9, SRPRA, SRPRB, SRRM2, SRSF1, SRSF10, SRSF11, SRSF2, SRSF3, SRSF4, SRSF5, SRSF6, SRSF7, SSB, SSBP1, SSR1, SSR4, STAU1,
STK31, STOML2, STRAP, SUB1, SUCLA2, SUCLG1, SUCLG2, SUMO2, SUPT5H, SUPV3L1, SURF6, SUZ12, SYNCRIP, SYNE1, SYNGAP1, TAB1, TAB3, TAF15, TARDBP, TARS2, TBPL1, TCOF1, TCP1, TDRD5, TECR,
TEFM, TEX10, TFAM, TFB1M, TFB2M, THBS1, THNSL1, THOC1, THOC6, THRAP3, TIAL1, TIMM21, TJP1, TMEM109, TMEM214, TMLHE, TMPO, TOGARAM1, TOP1, TOR1AIP1, TOX4, TP53, TRA2B, TRAP1, TRIM24,
TRIM25, TRIM28, TRIM29, TRMT10C, TRMT112, TRMT6, TRMT61A, TRUB2, TSFM, TSLIG3B, TSR1, TTC21B, TUBA1A, TUBA4A, TUBB, TUBG1, TUFM, TWNK, U2AF1, U2AF2, U2SURP, UBA52, UBC, UBE3C, UBN1,
UBR3, UFL1, UQCRC1, UQCRC2, UQCRFS1, USP10, USP39, USP7, UTP14A, UTP23, UTP3, VARS2, VDAC1, VDAC3, VIM, VMAC, VPS41, VPS4A, WASF1, WASF2, WDR18, WDR5, WDR62, WDR77, WNK4,
XRCC5, XRCC6, XRN2, YARS2, YBX1, YBX2, YBX3, YME1L1, YTHDF3, YWHAE, ZC3H11A, ZC3H15, ZC3H18, ZC3H4, ZC3HAV1, ZCCHC3, ZCCHC8, ZFP91, ZFR, ZNF326, ZNF512B, ZNF638, ZNF787, ZNHIT3, ZSWIM9
